Gene list: double
Species: Homo sapiens
Database: Harmonizome dataset GeneRIF Biological Term Annotations
Set type: biological term
Association: gene-biological term associations from literature-supported statements describing functions of genes
Measurement: association by literature curation

Genes (316):
ABCB1, ABCG2, ACE, ACTR5, ADAMTS13, ADGRL3, ADRB1, AGO2, AGT, AGTR1, AGXT, AKT1, ALOX15B, ALOX5, ANKK1, ANXA5, APC, APOA1, APOB, APOBEC3F, APOBEC3G, APP, AR, ARID4A, ATAD5,
ATM, ATR, BAX, BCCIP, BCL2L1, BCO2, BCR, BDKRB2, BDNF, BLM, BRAF, BRCA1, BRCA2, BRD2, BRD3, BSND, BST2, BTG2, C5, CALM1, CAMK2N2, CCDC26, CCNA1, CCR2, CCT4,
CCT5, CD46, CD5, CDA, CDK2, CDKN1A, CDKN2A, CEBPA, CECR2, CHEK1, CHEK2, CHN1, CLCNKA, CLCNKB, CLN5, CNR1, CRYZ, CXCL8, CXCR3, CYP11B2, CYP19A1, CYP2C19, CYP2D6, CYP3A4, CYREN,
DBH, DCLRE1C, DHX9, DMD, DNA2, DRD2, DSC2, DSCAM, DSG2, DSP, E2F1, EDN1, EGFR, EIF2AK2, ENG, EPM2A, ERBB2, ERCC1, ERCC4, ERCC6, ERG, ESR1, ESR2, F13A1, F2,
F5, F7, FANCD2, FAS, FASLG, FEN1, FGF7, FGFR2, FGFR3, FGG, FLNA, FYN, GBA1, GCH1, GGH, GH2, GHR, GJB2, GJB6, GMNN, GPR68, GRHL2, GRK6, GSTM1, GSTP1,
GSTT1, H2AX, H3C14, HAS1, HBB, HBD, HIF1A, HLA-DRB1, HLA-E, HLCS, HMGB2, HMGCL, HNF1A, HNF4A, HRAS, IAPP, IFIH1, IGF1, IGF2, IGF2BP2, IL10, IL17A, IL1A, IL6, INS,
ITM2B, JAK2, KAT5, KAT6A, KAT6B, KDM4A, KRT19, LAMA2, LDLR, LDLRAP1, LMNA, LPA, LTBR, MAP1S, MAPK1, MAPK3, MAPT, MBP, MC3R, MCM2, MCM3, MCM4, MCM5, MCM6, MCM7,
MDM2, MDM4, MECP2, MEN1, MET, MFN2, MICA, MITF, MKI67, MLH1, MPL, MRE11, MSH2, MSH6, MSX1, MT-CO2, MT-TH, MTA1, MTHFR, MTR, MUC1, MYB, MYC, MYH7, MYH9,
NBN, NEK8, NEWENTRY, NF1, NHEJ1, NME1, NPPB, NR2E3, NTHL1, NTM, NTN1, NUP210, OAS1, OGN, OGT, OPCML, OPRM1, OS9, PARP1, PARP3, PAX3, PCLAF, PCNA, PDCD1, PDCD6IP,
PDZK1, PIK3CG, PITX2, PKP2, PLAT, PLTP, PNKP, POLR2A, POMT1, PPM1D, PRKDC, PRMT7, PRRT2, PSEN1, PSME4, PTGS2, RAB11FIP5, RAC1, RAD18, RAD50, RAD51, RAD52, RAD54L, RBBP8, RET,
RIGI, RMI1, RNF168, RNF169, RPA1, RPE65, RSF1, RUNX1, RUNX3, SBDS, SCN5A, SELP, SERPINC1, SERPINF1, SETX, SH3GLB1, SIGMAR1, SLC22A5, SLC2A9, SLC45A3, SLCO1B1, SLCO1B3, SMARCA2, SMPX, SNCA,
SRC, STXBP1, STXBP2, TDP1, TERT, TET2, TF, TIMP1, TLK1, TLR3, TNF, TNFRSF13B, TNNT2, TOP1, TOR1B, TP53, TP53BP1, TP63, TPSAB1, TRB, TRIM28, TWNK, TYMS, UGT1A1, UGT1A6,
UHRF1, UIMC1, UNC5C, USP15, UTF1, VHL, VWF, WRN, XPC, XRCC2, XRCC3, XRCC4, XRCC5, YBX1, ZAP70, ZFPM2
